Relations of Homo sapiens GUCA1C in MSigDB transcription factor motif sets, through Pathway Commons

GUCA1C has its expression controlled by FOXO4; GFI1; ONECUT1; POU2F1.